Organism: Mus musculus
Source: singleCellBase
Tissue: Kidney

Markers, PMID 31812516 (4):
- Sox2 (SRY (sex determining region Y)-box 2)
- Megf10 (multiple EGF-like-domains 10)
- Slc18a3 (solute carrier family 18 (vesicular monoamine), member 3)
- Isl1 (ISL1 transcription factor, LIM/homeodomain)

Cell type: Starburst amacrine cells, Kidney
Papers: Binary Fate Choice between Closely Related Interneuronal Types Is Determined by a Fezf1- Dependent Postmitotic Transcriptional Switch
